Organism: Homo sapiens
Source: miEAA, NPInter mature

microRNAs (16):
hsa-miR-744-3p, hsa-miR-497-3p, hsa-miR-147b-3p, hsa-miR-7-2-3p, hsa-miR-16-1-3p, hsa-miR-22-3p, hsa-miR-503-3p, hsa-miR-106b-3p, hsa-miR-15b-5p, hsa-miR-582-3p, hsa-miR-331-3p, hsa-miR-195-3p, hsa-miR-1249-3p, hsa-miR-769-3p, hsa-miR-133b, hsa-miR-424-5p

microRNA set: ZNF598
